Phenotype: increased DNA recombination at mitotic DNA replication fork barriers
Species: Schizosaccharomyces pombe
Database: PomBase single-locus phenotype annotations
Description: A cellular process phenotype in which the frequency of DNA recombination at replication fork barriers is increased.
Identifier: FYPO:0000167
Synonyms: DNA recombination defect, at mitotic DNA replication fork barriers, elevated; increased DNA recombination at mitotic DNA replication fork barriers during vegetative growth; increased recombination at mitotic DNA replication fork barriers
Parent terms: is a abnormal DNA recombination during vegetative growth

Genes whose perturbation gives this phenotype (5):
- pfh1 (DNA repair and recombination protein): pfh1-m21 (amino_acid_mutation, Knockdown, reporter gene assay) PMID:30667359
- fml1 (ATP-dependent 3' to 5' DNA helicase): fml1delta (deletion, reporter gene assay) PMID:28586299
- swi1 (replication fork protection complex subunit Swi1): swi1delta (deletion, reporter gene assay) PMID:19273851
- fbh1 (DNA helicase I, ubiquitin ligase F-box adaptor Fbh1): fbh1delta (deletion, reporter gene assay) PMID:31149897
- srs2 (UvrD subfamily ATP-dependent DNA helicase): srs2delta (deletion, reporter gene assay) PMID:31149897
